# 3'-5' exonuclease activity

Organism: Homo sapiens
Source: Gene Ontology annotations
Aspect: molecular function
Evidence codes: IBA biological aspect of ancestor; IDA direct assay; IEA electronic annotation; IMP mutant phenotype; ISS sequence or structural similarity; NAS non-traceable author statement; TAS traceable author statement

Catalysis of the hydrolysis of ester linkages within nucleic acids by removing nucleotide residues from the 3' end.

Genes annotated directly (12):
- APEX1 (apurinic/apyrimidinic endodeoxyribonuclease 1): enables, TAS PMID:11286553; IDA PMID:11832948
- APLF (aprataxin and PNKP like factor): enables, IDA PMID:17396150; IEA
- ERI1 (exoribonuclease 1): enables, IDA PMID:14536070; IDA PMID:16912046
- EXD2 (exonuclease 3'-5' domain containing 2): enables, IDA PMID:26807646; IMP PMID:31255466; IEA
- MRE11 (MRE11 double strand break repair nuclease): enables, IDA PMID:15741314; IDA PMID:22078559; IDA PMID:24316220; IDA PMID:26240375; 6 more
- POLG (DNA polymerase gamma, catalytic subunit): enables, IMP PMID:26554610; IDA PMID:28430993
- RAD50 (RAD50 double strand break repair protein): contributes to, IDA PMID:9705271
- REXO2 (RNA exonuclease 2): enables, IDA PMID:10851236; TAS PMID:10851236; IMP PMID:23741365
- REXO4 (RNA exonuclease 4): enables, IDA PMID:21602889; IEA
- TREX1 (three prime repair exonuclease 1): enables, IDA PMID:10391904; IEA
- TRIR (telomerase RNA component interacting RNase): enables, IDA PMID:28322335; IEA; IBA
- WRN (WRN RecQ like helicase): enables, IDA PMID:10783163; IDA PMID:10871373; IDA PMID:12181313; IDA PMID:16622405; 1 more

Genes annotated directly: enables, IEA (4):
- TREX2 (three prime repair exonuclease 2)
- EXD3 (exonuclease 3'-5' domain containing 3)
- EXOSC10 (exosome component 10)
- POLD1 (DNA polymerase delta 1, catalytic subunit)

Shown not to apply (1):
- EXD1 (exonuclease 3'-5' domain containing 1): enables, ISS

Complexes and other annotated entities (1):
- Checkpoint clamp complex: enables, NAS PMID:19464297

Further genes annotated to more specific terms (43):
- APEX2 (apurinic/apyrimidinic endodeoxyribonuclease 2)
- CNOT1 (CCR4-NOT transcription complex subunit 1)
- CNOT2 (CCR4-NOT transcription complex subunit 2)
- CNOT6 (CCR4-NOT transcription complex subunit 6)
- CNOT6L (CCR4-NOT transcription complex subunit 6 like)
- CNOT7 (CCR4-NOT transcription complex subunit 7)
- CNOT8 (CCR4-NOT transcription complex subunit 8)
- DIS3 (DIS3 exosome endoribonuclease and 3'-5' exoribonuclease)
- DIS3L (DIS3 like exosome 3'-5' exoribonuclease)
- DIS3L2 (DIS3 like 3'-5' exoribonuclease 2)
- ERI2 (ERI1 exoribonuclease family member 2)
- ERI3 (ERI1 exoribonuclease family member 3)
- EXO5 (exonuclease 5)
- EXOSC2 (exosome component 2)
- EXOSC3 (exosome component 3)
- EXOSC4 (exosome component 4)
- EXOSC5 (exosome component 5)
- EXOSC7 (exosome component 7)
- EXOSC9 (exosome component 9)
- HELZ2 (helicase with zinc finger 2)
- ISG20 (interferon stimulated exonuclease gene 20)
- ISG20L2 (interferon stimulated exonuclease gene 20 like 2)
- MEIOB (meiosis specific with OB-fold)
- MYG1 (MYG1 exonuclease)
- NME1 (NME/NM23 nucleoside diphosphate kinase 1)
- NME5 (NME/NM23 family member 5)
- NME7 (NME/NM23 family member 7)
- NME8 (NME/NM23 family member 8)
- NOCT (nocturnin)
- PAN2 (poly(A) specific ribonuclease subunit PAN2)
- PAN3 (poly(A) specific ribonuclease subunit PAN3)
- PARN (poly(A)-specific ribonuclease)
- PDE12 (phosphodiesterase 12)
- PNLDC1 (PARN like ribonuclease domain containing exonuclease 1)
- PNPT1 (polyribonucleotide nucleotidyltransferase 1)
- POLE (DNA polymerase epsilon, catalytic subunit)
- POLRMT (RNA polymerase mitochondrial)
- RAD9A (RAD9 checkpoint clamp component A)
- SUPV3L1 (Suv3 like RNA helicase)
- TATDN1 (TatD DNase domain containing 1)
- TATDN3 (TatD DNase domain containing 3)
- TOE1 (target of EGR1, exonuclease)
- USB1 (U6 snRNA biogenesis phosphodiesterase 1)

Identifier: GO:0008408
Synonyms: 3'-5'-exonuclease activity
Parent terms: is a exonuclease activity
Child terms with annotated genes: 3'-5'-RNA exonuclease activity (36); 3'-5'-DNA exonuclease activity (20)
